Organism: Gallus gallus
Source: Gene Ontology annotations
Aspect: molecular function
Evidence codes: IBA biological aspect of ancestor; IEA electronic annotation

Genes annotated directly (1):
- PPOX: enables, IEA; IBA

GO term: protoporphyrinogen oxidase activity, oxygen as acceptor
Catalysis of the reaction: 3 O2 + protoporphyrinogen IX = 3 H2O2 + protoporphyrin IX.
Identifier: GO:0004729
Synonyms: oxygen-dependent protoporphyrinogen oxidase activity
Parent terms: is a oxidoreductase activity, acting on the CH-CH group of donors, oxygen as acceptor; is a protoporphyrinogen oxidase activity
